Organism: Mus musculus
Source: Gene Ontology annotations
Aspect: biological process
Evidence codes: IBA biological aspect of ancestor; IDA direct assay; IEA electronic annotation; IMP mutant phenotype; ISO sequence orthology

Genes annotated directly (13):
- Mvp (major vault protein): involved in, IEA; ISO
- Mapk8 (mitogen-activated protein kinase 8): involved in, IDA PMID:8702681
- Tgfa (transforming growth factor alpha): involved in, IEA
- Ptpn11 (protein tyrosine phosphatase, non-receptor type 11): involved in, IBA; IEA; ISO
- Map2k1 (mitogen-activated protein kinase kinase 1): involved in, IDA PMID:8702681
- Gabpa (GA repeat binding protein, alpha): involved in, IDA PMID:11318655
- Mapk1 (mitogen-activated protein kinase 1): involved in, IEA; ISO
- Nrg1 (neuregulin 1): involved in, IMP (part of neuromuscular junction development) PMID:10521398; IMP PMID:12702645; IMP PMID:9110980; ISO
- Erbb2 (erb-b2 receptor tyrosine kinase 2): involved in, IMP (part of neuromuscular junction development) PMID:10521398; IMP PMID:12702645; IMP PMID:9110980
- Erbb3 (erb-b2 receptor tyrosine kinase 3): involved in, IMP (part of neuromuscular junction development) PMID:10521398; IMP PMID:12702645; IMP PMID:9110980
- Raf1 (Raf1 proto-oncogene, serine/threonine kinase): involved in, IDA PMID:8702681
- Nrg4 (neuregulin 4): involved in, IEA
- Map2k4 (mitogen-activated protein kinase kinase 4): involved in, IDA PMID:8702681

Further genes annotated to more specific terms (63):
Abcb1a, Abcb1b, Abcg2, Abl1, Abl2, Adam17, Adgre4, Adora1, Adra2a, Adra2b, Adra2c, Akt1, Antxr1, Areg, Arf4, Bcar1, Bcar3, Braf, Btc, Caml, Cpne3, Ctnnb1, Dbx2, Dgkq, Efemp1,
Egf, Egfr, Epgn, Erbb4, Ereg, Errfi1, Gab1, Garem1, Grb2, Hbegf, Hdac6, Hras, Iqgap1, Kif16b, Map2k2, Mapk3, Myoc, Npr2, Nrg2, Nrg3, Pdpk1, Pigr, Plau, Plce1, Plcg1,
Prickle1, Ptk2, Ptk2b, Ptprr, Sack1a, Shc1, Slc30a10, Socs5, Sos1, Sox9, Spg21, Src, Vil1

GO term: ERBB signaling pathway
The series of molecular signals initiated by binding of a ligand to a member of the ERBB family of receptor tyrosine kinases on the surface of a cell, and ending with the regulation of a downstream cellular process, e.g. transcription.
Identifier: GO:0038127
Synonyms: EGF receptor family signaling pathway; ErbB signaling; ERBB signalling pathway
Parent terms: is a cell surface receptor protein tyrosine kinase signaling pathway
Child terms with annotated genes: epidermal growth factor receptor signaling pathway (62); ERBB2 signaling pathway (23); ERBB3 signaling pathway (13); ERBB4 signaling pathway (9)
